# amino acid:proton symporter activity

Organism: Homo sapiens
Source: Gene Ontology annotations
Aspect: molecular function
Evidence codes: IBA biological aspect of ancestor; IDA direct assay; IEA electronic annotation; ISS sequence or structural similarity; TAS traceable author statement

Enables the transfer of a solute or solutes from one side of a membrane to the other according to the reaction: amino acid(out) + H+(out) = amino acid(in) + H+(in).

Genes annotated directly (5):
- SLC25A22 (solute carrier family 25 member 22): enables, IDA PMID:11897791; TAS
- SLC36A3 (solute carrier family 36 member 3): enables, IBA
- SLC36A1 (solute carrier family 36 member 1): enables, IDA (has input L-alanine zwitterion; has input glycine zwitterion; has input D-serine zwitterion) PMID:12527723; IDA (has input L-alanine zwitterion; has input glycine zwitterion) PMID:12809675; IBA; IEA
- SLC36A2 (solute carrier family 36 member 2): enables, IDA (has input glycine zwitterion) PMID:12809675; IDA (has input glycine zwitterion) PMID:19033659; ISS (has input glycine zwitterion; has input L-alanine zwitterion; has input beta-alanine zwitterion; has input L-serine zwitterion); IBA; 1 more
- SLC25A18 (solute carrier family 25 member 18): enables, IDA PMID:11897791; TAS

Further genes annotated to more specific terms (1):
- SLC32A1 (solute carrier family 32 member 1)

Identifier: GO:0005280
Synonyms: hydrogen:amino acid symporter activity
Parent terms: is a amino acid:monoatomic cation symporter activity; is a solute:proton symporter activity
Child terms with annotated genes: proline:proton symporter activity (2); gamma-aminobutyric acid:proton symporter activity (3)
